Hepatocyte, Ductal tissue
Homo sapiens, CellMarker 2.0

Cell Ontology: CL:0000182
Papers: Regional Differences in Human Biliary Tissues and Corresponding In Vitro-Derived Organoids. Hepatology (Baltimore, Md.) 2020 (PMID 32222998)
Tissue: Ductal tissue
Condition: normal

Marker genes (3):
- ALB (albumin): experiment (PMID 32222998)
- CYP3A4 (cytochrome P450 family 3 subfamily A member 4): experiment (PMID 32222998)
- TTR (transthyretin): experiment (PMID 32222998)
